Organism: Homo sapiens
Source: Orphanet rare diseases and associated genes

Associated genes (1):
- EXOSC5 (exosome component 5): disease-causing germline mutation(s), PMID:30950035 PMID:32504085

Disease: Neurodevelopmental delay-hypotonia-cerebellar ataxia-cardiac conduction defects syndrome
A rare genetic neurological syndrome characterized by cerebellar ataxia, neurodevelopmental delay, poor motor development and growth, mild to severe intellectual disability and infantile-onset hypotonia. Many patients have cardiac conduction and rhythm anomalies (including bundle branch block, bradycardia, sinus node dysfunction, intraventricular conduction delay, atrioventricular block, and ventricular tachycardia) in childhood or adolescence. Additional clinical features may include variable ocular anomalies and dysmorphic features.
Identifier: ORPHA:641361
Parent terms: is a Rare syndromic intellectual disability without multiple congenital anomalies/dysmorphic syndrome
